Transcription factor: ZNF585B (zinc finger protein 585B)
Species: Homo sapiens
Database: TFLink, small- and large-scale evidence

Targets (107):
ACSL3, ANK2, ARRB1, ATP6V0A1, ATP6V1C1, BCR, CALM1, CALM2, CALM3, CATSPERB, CCDC178, CCDC66, CCDC9, CEP295, CERCAM, CFAP36, CHMP1A, CLK2, CNDP1, CPD, CYP4V2, CYRIB, DDHD1, DIAPH1, DNAI4,
DTD2, ERCC2, ETNPPL, FKBP5, FOXN3, GPR137, HES1, HMBOX1, HOXD10, IP6K1, KANSL2, KDM4C, KDM8, LOXL1, LRRC34, LURAP1, MAFB, MCMBP, MCPH1, MED12, MEGF10, MGAT4B, MN1, MSL3, MVP,
NAGA, NECTIN1, NPR3, NUB1, OAT, ORMDL1, P3H3, PAK3, PDPN, PHF3, PHIP, PIGN, PLPP5, PMS1, PPHLN1, PPP2R5C, PRKG1, PRSS12, PRXL2C, PTPN7, QRICH1, RAI14, RBFOX3, RELCH, RFTN1,
RNASEH2C, RNF24, RUFY3, SCARB1, SERINC1, SESN3, SGIP1, SIRT2, SLC2A1, SMC6, SPATA33, SQSTM1, STRADA, TBC1D30, TCF25, TIMM44, TM7SF3, TMCC2, TMEM131, TSKU, TXLNA, USP32, ZBTB22, ZCRB1, ZFHX4,
ZNF45, ZNF529, ZNF540, ZNF546, ZNF551, ZNF57, ZNF778
